Organism: Mus musculus
Source: Gene Ontology annotations
Aspect: biological process
Evidence codes: IEA electronic annotation; IMP mutant phenotype; ISO sequence orthology

Genes annotated directly (2):
- Anxa2 (annexin A2): involved in, IMP (part of positive regulation of intracellular cholesterol transport; regulates transport of low-density lipoprotein particle; part of positive regulation of low-density lipoprotein particle clearance; part of positive regulation of receptor recycling) PMID:22848640; IEA
- Ldlrap1 (low density lipoprotein receptor adaptor protein 1): involved in, IEA; ISO

Complexes and other annotated entities (1):
- ANXA2-PCSK9 complex: involved in, IMP (part of positive regulation of intracellular cholesterol transport; has input low-density lipoprotein particle; part of positive regulation of low-density lipoprotein particle clearance; part of positive regulation of receptor recycling) PMID:22848640

GO term: positive regulation of receptor-mediated endocytosis involved in cholesterol transport
Any process that activates or increases the frequency, rate or extent of receptor-mediated endocytosis involved in cholesterol transport.
Identifier: GO:1905602
Synonyms: up regulation of receptor-mediated endocytosis involved in cholesterol transport; up-regulation of receptor-mediated endocytosis involved in cholesterol transport; upregulation of receptor-mediated endocytosis involved in cholesterol transport
Parent terms: is a positive regulation of intracellular cholesterol transport; is a positive regulation of receptor-mediated endocytosis
Regulates: positively regulates receptor-mediated endocytosis involved in cholesterol transport
